# ZKSCAN1 (zinc finger with KRAB and SCAN domains 1)

Organism: Homo sapiens
Source: ChIP-Atlas target genes
Method: ChIP-seq peaks within 1 kb of the transcription start site, averaged over public experiments; at most 1,000 genes are listed

Genes ranked by mean peak score (1000):
SARS2 MRPS12 SULT2B1 NUTM1 NOP10 AARS2 LYRM9 UBE2L3 PTRHD1 CENPO FADD GLIS2 FBXO9 H4C3 IFT38 H2BC4 H2AC6 MIER2 H4C12 UQCRQ GDF9 B2M H4C5 H4C11 SDHAF2
CPSF7 CEP85 H4C15 H4C14 CAPZB H4C4 SLC39A13 ZNF684 ZNF579 MSH3 DHFR GAS2L1 MAPK6 TJP1 H4C2 H4C8 TBC1D31 CRIP3 PCBD2 ZKSCAN2 S1PR2 NEK1 DUSP7 ZBTB40 IPO13
POLDIP3 DICER1 MRPL54 APBA3 VHL PPIP5K2 GIN1 ESCO2 BICRA EPHB4 PEDS1-UBE2V1 PEDS1 ARF5 TRMO CDK2AP1 CRTC1 GAB2 GET1 IFT172 ARFGEF2 LDLRAD1 AK4 HACD3 RIPOR1 TRIM35
PTK2B USP1 ANKS6 TRAPPC3 DHRS7B MAD2L1BP CSRP1 JPT1 H4C9 TFPT PRPF31 ICE2 LARS2 HPS5 GTF2H1 CHAF1A GTPBP2 DPYSL2 CDK12 LEKR1 CCN5 TNNT1 MACROH2A1 SPAG9 ANGEL1
SMG5 CGRRF1 CYRIB NAPG STRADB C2orf72 MTRNR2L8 TRMT2A RANBP1 BRI3BP CNTROB TLE5 NRSN2 H4C16 RGPD2 RGPD1 BAHD1 SIN3A GTF3C5 MRPS14 RPL27 TRAK2 KIF3B TMEM144 VPS4A
TRMT2B ZDHHC20 ITPRIP MTHFD2 RTN4 PTPRH LAPTM4A NME1-NME2 NME1 MTRNR2L2 SLC12A9 ELAVL1 EEF2 ZBTB43 TMCO4 SIRT6 ANKRD24 JUN COA7 CWC25 VMAC NDUFA11 PI16 PGS1 AP4E1
CAPG KLHL36 RIF1 IDH3A DENND2C EIF3E ZNF106 SSNA1 ANAPC2 ZNF747 SPCS1 GLT8D1 POLR3D USO1 DYNC2I2 H2AC19 H2AC18 CASP8AP2 GRHL3 WDR46 PFDN6 PRDX6 ATXN2 TMEM164 TMEM54
RMND1 DCPH1 SNX1 CXXC1 MTR THAP11 RAB11FIP5 PPARG TGIF2 SEC61A1 ABHD6 EGLN3 DAXX ATP5MC3 H2BC17 H2AC17 TRIAP1 ZSCAN22 IZUMO2 WHRN LGI3 CARMIL1 TBL3 SLC67A1 IDE
KRT80 MED15 SART3 ISCU ZNF775 CEP152 ZNF548 TRMT61B AHCYL1 TCTN2 MTRNR2L9 H2BC12 H2AC12 SIRT4 NUP214 PTPN3 HELZ2 RGS16 MTRNR2L10 HSH2D FAM107B ITFG2 SOCS5 SLC52A3 PLEKHA4
DDIT3 INKA2 DDX20 DUSP13B DUSP22 SMG8 ZNF263 VGLL4 UBE2F HPCAL1 ASPSCR1 NRIP1 AP5S1 DNAJA3 H2BC11 H2AC11 NPIPB11 H2BC5 ARHGAP6 GAPVD1 SDSL H2BC8 H2AC8 BOD1L1 H3C2
HNRNPA1 CBX5 PHETA1 UBALD1 DRC9 NKRF PEPD SH3PXD2A TIPE2 SLC2A10 TJP3 PRMT2IP CD320 NOC4L DDX51 RPUSD1 CHTF18 H1-2 PRKAB2 CHD1L TPST1 DHRS2 RBBP5 TMEM242 YAP1
GCKR SLC7A8 RPS7 PURA NUF2 INTS12 GSTCD RNF166 CTU2 STX16 RPL35A ESPL1 H2BC21 H2AC20 CIROZ EPOP RPP21 MORN4 LIMCH1 NVL CHMP7 COX20 PRELID2 PPP1R8 CEP135
COG3 CDK5RAP1 TCP11L2 NKIRAS2 RHOB WDR74 ITGB4 H3C4 H2BC7 H2AC7 SSU72 KNSTRN KRABD3 H2AC21 FCER2 RUSF1 POLR2M MSANTD3 NUP107 CDC7 NDUFS7 SMAD5 NOL4L GPSM3 SF3A3
RBM42 PPM1D ELAPOR2 MRPL40 HIRA RUVBL1 TMEM208 FBXL9P DCAF10 TOP3B DRG2 SLC35F2 RTRAF TNFRSF11A MTRNR2L6 RASD2 ERLIN1 EEIG2 MED27 NCOA7 CATSPERG HBS1L CCDC59 EFNA2 SSBP1
MANBAL PRAME IL20RB NADK RNF4 SERPINA1 EBAG9 TRIP4 SSTR3 ZNF484 COMMD2 GLRX2 SPMIP8 PRMT5 KNL1 GBA1 NFE2L2 DMAP1 CCDC169-SOHLH2 CCDC169 ETFBKMT MGA PRKD2 LARP6 NUP153
H2BC26 H2AC25 EIF1AD BANF1 BMF NPAS4 WSB1 RPS6KC1 ZNF18 MED23 AP3S2 AURKAIP1 GTF2H2C_2 EIPR1 SNAPC2 H1-4 ATXN7 GTF3C3 FOXG1 NFATC3 UBE2V1 FANCD2 INTS5 SLC44A1 RBM28
ZNF165 PDXP NUTM2E H2AC4 PPIL4 C6orf89 MTF2 RAD51D TXLNG TATDN3 NSL1 CDADC1 SF3B6 FAM228B TEFM COQ5 MRPL55 TTC1 FAM20A DLK1 PAFAH2 WDR33 ADAMTSL5 IPO4 WDR36
PIGC EIF2D SNAP47 JMJD4 H2BC13 H2AC13 HMGN4 NFASC ACTL10 GADD45G POLR3E MEAF6 USP39 PPP1R11 MRPL44 IPO8 IGSF23 MTIF2 TACO1 GTF2H2 GTF2H3 EIF2B1 SEC13 GALK2 COPS2
PDHB ZMPSTE24 CDC14B RCC1L CCDC86 GTF2H2C ZNF615 UBE2G2 DRC7 SH3BP5L H3C3 SCAND1 EMC4 ZNF350 TRUB2 COQ4 SH3GLB1 GADD45GIP1 ZNF649 ZDHHC5 PLPPR3 TUT1 CD84 ARHGEF11 SSR3
ZBTB45 THADA NR1H2 DUS2 DRAP1 DDX28 C11orf68 PEX3 ADAT2 NDUFAF1 NUP93 USPL1 HMGB1 SMIM13 NABP2 TMED10 BNIP1 GPN1 CCDC121 RPL37 MEN1 SACM1L SLC25A51 KANSL3 BPIFB4
SPOCD1 CRKL LMLN TTF2 TLCD5 UTP3 PEX2 ADPGK ZNHIT6 SEC22B WDR4 ZNF614 TMEM41A OSBPL8 ILF2 HEMK2 SLC35A3 EXD2 RHOT2 H2BC15 H2AC15 SELENOH TSLIG3B MITD1 DSTYK
FAM149B1 ECD NDUFS3 KBTBD4 RPL34 RFX2 FECH MARCHF2 AS3MT CFAP418 ZGPAT ARFRP1 PPP6C STX18 SPG11 ZNF606 LPCAT2 RAD54L2 MTMR12 ENG KRR1 CFAP410 NDUFV1 TOR1AIP1 CYP4F3
CASP7 THAP4 PAPSS2 C12orf56 ATG4B DNAJC25-GNG10 DNAJC25 CHN2 ARHGAP40 COX18 ARL8B FBXO4 TAF1C FBLIM1 CHADL MRPL21 IGHMBP2 RAB6A RNF24 WDR24 TCP11L1 STAT3 FAM227B DTWD1 PSMD5
DPY19L4 H3C13 FGF8 SAR1B TMEM101 MAP1LC3B2 C17orf75 DYNLT2 ERMARD OGT INO80C PPIL3 NWD1 NIF3L1 ATP5MC2 MRPL39 COX16 CDIN1 SLX9 TDRD7 ZFP37 BRF2 MRPS31 MAPKAPK3 INO80B
GPBP1 SLC33A1 SP5 CBX1 GEMIN7 AHCY DNAH14 AQR ANKRD26 MAN2C1 MRPS23 C19orf67 RBM38 CALM1 FZD1 NCOA3 TMCC1 ZC3HC1 WASF2 SLC22A3 PPP6R1 NR1H3 EEF2K CCNC ACP2
TAL1 SLC7A10 RBM45 LUC7L2 FMC1-LUC7L2 FMC1 MTRFR HTATSF1 HNF4A DHX8 SMAD3 LTA4H MTSS1 DPP9 HEXIM1 MED18 SLC25A23 SMARCD2 UQCC4 VTA1 NMBR NDC80 METTL4 DCP1A SPHK2
RPL18 GP1BB TIMM10 NUP205 BMS1 SELENOP MNAT1 LRRC37A3 KLF6 AGL POMZP3 RAB11A TXNDC11 GLG1 ME1 E2F4 VPS25 LSG1 DDX18 PLEKHG2 JOSD2 PCF11 PARPBP NUP37 KMT5C
TMEM229B SUPT7L SLC4A1AP THAP12 MRPL2 KLC4 CCDC88A ANXA2R TBC1D19 POLR2J3 USP30 TBC1D24 MRPS18C MIA3 HELQ CTNNB1 CSTF2 PPM1B MTOR LDHA KDM3B H2BC3 TGFBR2 LAMTOR5 IDH3B
ZNF3 SLC24A1 INTS14 SH3BP1 H2BC10 GDPGP1 CIB1 MBTPS2 IGSF1 TBL1X OTUD7B HSP90AB1 RPS20 ZNF451 ANAPC5 RPS6 AIFM3 C16orf86 H3C15 H3C14 ALG10B SPRTN EXOC8 UBXN6 SCO1
ERMAP CCS CCDC87 ADPRM POLG GTF2H4 DFFA ZEB1 TIGD6 HMGXB3 ZNF391 RLF POLR2J THAP7 PRDX1 ERCC6L2 PARL FAM133B CCAR2 PHF8 MXD1 NUP155 JRK HAUS5 RASL10A
DCT ZC3HAV1 HTR5A ZNF585A SH3BP4 MRPL3 TRAPPC8 SNRPE ADAR FBXO6 TTC4 NAT10 CLTC MKRN3 TMA16 POLR3F NOL8 DZANK1 CENPP THOC1 MRPL16 SEPTIN2 RELN OXNAD1 DPH3
AP3B1 PRRG2 NOSIP LMBR1L RAB7A FKBP4 DNAJB12 GREB1 CCNQ CSTPP1 UBE2L6 PTBP3 TRIM46 SRSF7 RBM43 KRTCAP2 SLC35E1 CCND3 NMNAT1 LZIC ZC3H10 PDCD6 UQCC1 DOLPP1 DHCR24
ABCA3 NMB SCG5 MRM3 H2BC14 H2AC14 GLOD4 WASHC2C TNNC2 PPP6R3 RPS6KB2 VWA7 VPS37A TIPARP DNAJC2 CNOT7 RAB18 MAGOHB PPA2 RIOK1 KCTD5 FOXJ3 DARS2 CENPL CAGE1
RABIF PSMG4 FRA10AC1 RPP14 HTD2 HNRNPA1L2 UQCC6 ZSCAN31 RNF43 OSGEP NRM MKRN2 APEX1 TRMT44 TRIM37 SMARCC2 RNF141 MRPL58 ACOX3 VAMP4 ZBTB4 POLR2A ATXN1L ADPRHL1 NOP9
DHRS1 ABCF3 TMEM170A RRP1B NELFA HSF2BP CMIP WDR11 SIN3B GCLC RIMBP3 OPA1 DHX16 ZSCAN25 HMX2 XKR7 H3C10 AP2B1 SNRPB2 PSMD9 HPD GRSF1 DUS1L FAM24B PFDN4
ZSCAN12 IFT56 BLOC1S5 QRICH1 H4C1 AAR2 MST1 LSM5 FARP2 SLC39A3 CDC27 PSMF1 KNDC1 AMMECR1L PREB SNX16 SH2D1A PPP1R15B ABCC10 ZNF26 ZFPL1 CDCA5 C18orf63 SPATC1L GCN1
ESPNL PDRG1 SPTLC1 HLTF DYNC2I1 USP3 TSN RBSN OAZ3 MRPL9 MOB1B SACK1A ZNF721 USP32 PIGG ZNF763 SDHAF3 E2F6 THUMPD1 LTN1 H3-3B SLC25A4 SF3B5 CLDN12 CMTR1
TTC7B NOXA1 GTPBP10 WFDC3 DNTTIP1 FAM162A ZNF770 IRF9 H3-7 ZNF212 GOLGA1 DDX1 CDK11A ZNF74 H3C8 FXN C8orf33 ZSCAN30 ZNF609 PDCD6IP SAMHD1 RIMBP3C RIMBP3B PTK6 DDX19A
ACBD6 TSEN15 PALB2 LOC100289561 DCTN5 BCAS2 MORC3 TSFM SS18L2 SEC22C FRG1 RWDD1 RTEL1 RBM48 PEX1 ZNF205 SNRPB TSPAN14 CPSF1 TAF11 C10orf88 SCAF11 NUP54 MED4 DHX40
PADI1 PLEKHM3 MRTFA CCNL1 DEF6 CHODL CALM2 TPR RPRD2 ODR4 KIFAP3 SNRPC LAMP1 KMT2B WDR18 NEK2 HINT3 FBXO22 YIPF2 TIMM29 PPWD1 PARK7 EID2B CENPK AFG1L
